# negative regulation of cellular response to transforming growth factor beta stimulus (GO:1903845)

Organism: Danio rerio
Source: FishEnrichr library GO Biological Process 2018
Set type: genes annotated to a Gene Ontology biological process

Genes (12):
ids, ppm1bb, skia, skib, skila, skilb, skor1a, skor1b, skor2, tdp2b, wfikkn2a, wfikkn2b
